GO term: tRNA methyltransferase activator activity
Species: Schizosaccharomyces pombe
Database: Gene Ontology annotations
Description: Binds to and increases the activity of a methyltransferase.
Identifier: GO:0141106
Parent terms: is a enzyme activator activity; is a methyltransferase regulator activity
Aspect: molecular function
Evidence codes: IBA biological aspect of ancestor

Genes annotated directly (1):
- trm112 (methyltransferase complex regulatory subunit Trm112): enables, IBA
